GO term: stearoyl-CoA 9-desaturase activity
Species: Bos taurus
Database: Gene Ontology annotations
Description: Catalysis of the reaction: 2 Fe(II)-[cytochrome b5] + 2 H+ + O2 + octadecanoyl-CoA = (9Z)-octadecenoyl-CoA + 2 Fe(III)-[cytochrome b5] + 2 H2O.
Identifier: GO:0004768
Parent terms: is a acyl-CoA desaturase activity
Aspect: molecular function
Evidence codes: IBA biological aspect of ancestor; IDA direct assay; IEA electronic annotation; ISS sequence or structural similarity

Genes annotated directly (3):
- FADS2 (fatty acid desaturase 2): enables, IEA
- SCD (stearoyl-CoA desaturase): enables, IDA (occurs in subcutaneous adipose tissue; occurs in longissimus muscle) PMID:20597504; IEA; ISS; IBA
- SCD5 (stearoyl-CoA desaturase 5): enables, IEA; ISS; IBA
